GO Cellular Component Annotations 2025
Organism: Homo sapiens
Source: Harmonizome
curated annotations of genes with cellular components

VPS39, VPS41 (vacuolar HOPS complex)
ANXA7, CYB561, SLC17A9, SRI (chromaffin granule membrane; The lipid bilayer surrounding a chromaffin granule, a specialized secretory vesicle found in the cells of adrenal glands and various other organs, which is concerned with the synthesis, storage, metabolism, and secretion of epinephrine and norepinephrine. (Gene Ontology, GO_0042584))
HPS3, HPS5, HPS6 (BLOC-2 complex; A protein complex required for the biogenesis of specialized organelles of the endosomal-lysosomal system, such as melanosomes and platelet dense granules. The human complex contains the Hps3, Hps5, and Hps6 proteins; the mouse complex contains ru2 and ru. (Gene Ontology, GO_0031084))
IL2RA, IL2RB (interleukin-2 receptor complex; A protein complex that binds interleukin-2; comprises alpha, beta, and gamma subunits. (Gene Ontology, GO_0005893))
DNAH1, DNAH2, DNAH3, DNAH7, DNAI3, DNHD1 (inner dynein arm; Inner arm structure present on the outer doublet microtubules of ciliary and flagellar axonemes. The structure of inner dynein arms is complex and may vary within the axoneme. Inner and outer dynein arms have different functions in the generation of microtubule-based motility. (Gene Ontology, GO_0036156))
FBL, FBLL1, NOP56, NOP58, RRP9, SNU13 (box C/D methylation guide snoRNP complex)
CALCR (amylin receptor complex 2)
HAUS8 (nuclear microtubule; Any microtubule in the nucleus of a cell. (Gene Ontology, GO_0005880))
GABBR1, GABBR2, GPR156 (G protein-coupled receptor heterodimeric complex)
EGFR (multivesicular body, internal vesicle lumen; The volume enclosed by the membrane of the multivesicular body internal vesicle. (Gene Ontology, GO_0097489))
METAP2, SLC1A1 (distal dendrite)
STPG4 (germinal vesicle; The enlarged, fluid filled nucleus of a primary oocyte, the development of which is suspended in prophase I of the first meiotic division between embryohood and sexual maturity. (Gene Ontology, GO_0042585))
CASP10, CASP8, CFLAR, FADD, FAF1, FASN (CD95 death-inducing signaling complex; A protein complex formed upon binding of Fas/CD95/APO-1 to its ligand. The complex includes FADD/Mort1, procaspase-8/10 and c-FLIP in addition to the ligand-bound receptor. (Gene Ontology, GO_0031265))
RAB3A, SLC17A7, SYT1, VAMP2 (clathrin-sculpted glutamate transport vesicle; A clathrin-sculpted lipid bilayer membrane-enclosed vesicle after clathrin release and containing glutamate. (Gene Ontology, GO_0060199))
EFEMP2, ERLN, FBLN1, FBLN5, MFAP4 (elastic fiber; An extracellular matrix part that consists of an insoluble core of polymerized tropoelastin monomers and a surrounding mantle of microfibrils. Elastic fibers provide elasticity and recoiling to tissues and organs, and maintain structural integrity against mechanical strain. (Gene Ontology, GO_0071953))
AP5B1, AP5M1, AP5S1, AP5Z1 (AP-5 adaptor complex; An AP-type membrane coat adaptor complex that in humans consists of beta5, zeta, mu5 and sigma5 subunits and is found associated with membranes in the endosomes; it is not clear whether AP-5 forms clathrin coats in vivo. (Gene Ontology, GO_0044599))
APOB (mature chylomicron; A chylomicron that contains apolipoprotein C2 (APOC2), a cofactor for lipoprotein lipase (LPL) activity, and has a mean diameter of 500 nm and density of 0.95g/ml. Mature chylomicron particles transport exogenous (dietary) lipids from the intestines to other body tissues, via the blood and lymph. (Gene Ontology, GO_0034359))
PDSS1, PDSS2 (heterotetrameric polyprenyl diphosphate synthase complex)
JCHAIN, PIGR (secretory IgA immunoglobulin complex; A polymeric IgA immunoglobulin complex that is complexed with one chain of secretory component (SC). Polymeric IgA is present in mucosal areas, having been transported via a transcytosis mechanism in mucosal epithelial cells relying on the polymeric Ig receptor, a portion of which then remains bound to the polymeric IgA as secretory component. (Gene Ontology, GO_0071751))
CCZ1B, MON1A, MON1B, RMC1 (Mon1-Ccz1 complex; A protein complex that functions as a guanine nucleotide exchange factor (GEF) and converts Rab-GDP to Rab-GTP. In S. cerevisiae, this complex consists of at least Mon1 and Ccz1, and serves as a GEF for the Rab Ypt7p. (Gene Ontology, GO_0035658))
JCHAIN (pentameric IgM immunoglobulin complex; A circulating form of IgM consisting of a pentamer of IgM core units with a single J chain polypeptide. (Gene Ontology, GO_0071756))
CPLX1, CPLX2 (synaptobrevin 2-SNAP-25-syntaxin-3-complexin complex; A SNARE complex that contains synaptobrevin 2 (VAMP2), SNAP-25, syntaxin 3, and a complexin (or orthologs thereof). (Gene Ontology, GO_0070554))
ZP2, ZP3, ZP4 (specialized extracellular matrix)
ADGRV1, NUDT19, USH2A, WHRN (periciliary membrane compartment; A membrane domain at the base of cilia and flagella that is enriched in endocytosis-associated proteins and vesicles and that appears to function in regulating ciliary membrane homeostasis. (Gene Ontology, GO_1990075))
KLHDC8B (cellularization cleavage furrow)
IL13RA1 (interleukin-13 receptor complex; A protein complex that binds interleukin-13; consists of two chains, interleukin-13 receptor alpha1 chain and interleukin-4 receptor alpha chain. (Gene Ontology, GO_0005898))
BACE1 (Golgi-associated vesicle lumen)
GRIA1, HOMER1, LLGL1, PALM, SHANK3, SLC9A5 (neuron spine; A small membranous protrusion, often ending in a bulbous head and attached to the neuron by a narrow stalk or neck. (Gene Ontology, GO_0044309))
KIAA1210 (basal ectoplasmic specialization)
CALCR (amylin receptor complex 1)
